infectious mononucleosis
Rattus norvegicus, Alliance of Genome Resources disease annotations

A viral infectious disease that results in inflammation, located in pharynx, has material basis in Human herpesvirus 4 (Lymphocryptovirus humangamma4) and has symptom fever, has symptom fatigue, has symptom lymphadenopathy, and has symptom splenomegaly.

Identifier: DOID:8568
Synonyms: Filatov's disease; gammaherpesviral mononucleosis; Glandular Fever; monocytic angina; mononucleosis; Pfeiffer's disease
Parent terms: is a lymphoproliferative syndrome; is a Epstein-Barr virus infectious disease; is a leukocyte disease
Evidence codes: IEA electronic annotation

Associated genes (10):
- Fas (Fas cell surface death receptor): marker via orthology, IEA based on FAS (Hsa)
- Faslg (Fas ligand): marker via orthology, IEA based on FASLG (Hsa)
- Foxp3 (forkhead box P3): marker via orthology, IEA based on FOXP3 (Hsa)
- Gstm1 (glutathione S-transferase mu 1): implicated via orthology, IEA based on GSTM1 (Hsa)
- Gstm2 (glutathione S-transferase mu 2): implicated via orthology, IEA based on GSTM1 (Hsa)
- Gstt1 (glutathione S-transferase theta 1): implicated via orthology, IEA based on GSTT1 (Hsa)
- Il27 (interleukin 27): marker via orthology, IEA based on IL27 (Hsa)
- RT1-Db1 (RT1 class II, locus Db1): implicated via orthology, IEA based on HLA-DRB1 (Hsa)
- RT1-Db2 (RT1 class II, locus Db2): implicated via orthology, IEA based on HLA-DRB1 (Hsa)
- Sod2 (superoxide dismutase 2): implicated via orthology, IEA based on SOD2 (Hsa)
